Organism: Rattus norvegicus
Source: Rat Genome Database disease ontology annotations
Evidence codes: ISO sequence orthology

Genes annotated directly (1):
- Col11a1 (collagen type XI alpha 1 chain): ISO from OMIM; ISO from ClinVar PMID:10486316; ISO from CTD PMID:9529347 | susceptibility, ISO PMID:9529347

Disease: Marshall syndrome
An ectodermal dysplasia characterized by hypoplasia of the maxilla, nasal bones, and frontal sinuses, as well as calvarial thickening, myopia, early-onset cataracts, and sensorineural hearing loss that has material basis in heterozygous or homozygous mutation (most frequently affecting splice sites) in the COL11A1 gene on chromosome 1p21.1. Mutations, typically null, in the COL11A1 gene may also cause Stickler syndrome.
Identifier: DOID:0111510
Synonyms: deafness, myopia, cataract, saddle nose-Marshall type; MRSHS
Parent terms: is a sensorineural hearing loss; is a ectodermal dysplasia; is a osteochondrodysplasia; is a cataract; is a Craniofacial Abnormalities
Child terms with annotated genes: Marshall/Stickler Syndrome (1)
